Organism: Bos taurus
Source: Gene Ontology annotations
Aspect: biological process
Evidence codes: IEA electronic annotation

Genes annotated directly (2):
- SIX1 (SIX homeobox 1): involved in, IEA
- SIX4 (SIX homeobox 4): involved in, IEA

GO term: regulation of branch elongation involved in ureteric bud branching
Any process that modulates the frequency, rate or extent of branch elongation involved in ureteric bud branching, the growth of a branch of the ureteric bud along its axis.
Identifier: GO:0072095
Parent terms: is a regulation of developmental growth
Regulates: regulates branch elongation involved in ureteric bud branching
